Organism: Homo sapiens
Source: Harmonizome dataset GeneRIF Biological Term Annotations
Set type: biological term
Association: gene-biological term associations from literature-supported statements describing functions of genes
Measurement: association by literature curation

Genes (173):
ABCB1, ABCB4, ADM, ADRB2, AKT1, ALS2, APEX1, APOA2, APP, AR, ARF1, ARL6, ATM, ATP2B2, ATRNL1, AVPR2, AXL, BACE1, BANP, BBS4, BCL2L11, BCL6, BDNF, BECN1, BIRC5,
BLM, BMPR2, BRCA1, CASR, CBR4, CBS, CCN2, CCR8, CD14, CD27, CD4, CD40LG, CFTR, CGA, CHGA, CLASP1, CLASP2, CNTF, CRTC1, CSF1, CSTF3, CXCL13, DYSF, EGFR, EPHA3,
EXT1, F5, FASLG, FGF10, FLNC, FXN, GALNT11, GATA1, GLI3, GNAI3, GNRHR, GPT, GRPR, GTF2B, HCN4, HSD17B8, HSPA1A, IGF1, IGF1R, IL13, IL21, IL33R, IRS1, ITGB1, KCNH2,
KCNQ1, KCNQ2, KITLG, LARS2, LATS1, LCK, LILRB1, MAP3K14, MAP4, MAPRE1, MAPRE3, MC4R, MCM10, MCOLN3, MDM2, MIR133A1, MIR145, MITF, MME, MMP1, MMP3, MOB1A, MT-ATP6, MTHFR, MYC,
MYCN, NAA10, NFKB1, NGF, NHERF1, NKX2-5, NLRP3, NME1, NRXN1, NTRK1, NUP153, OPRL1, OSCAR, PDE3B, PDGFRB, PDPK1, PFN1, PI4K2A, PIGA, POU2F1, PRKCI, PRKN, PROX1, PRRX1, RAB1A,
RAD52, RAF1, RFXAP, RTN4, SCN1A, SLC25A29, SLC26A4, SLC29A3, SLC35C1, SLC4A1, SLC5A1, SMN2, SNCA, SPAST, SPRTN, SPRY2, STARD3NL, STAT1, SUV39H1, TAL1, TARDBP, TFE3, TFEB, TGFB1, THRB,
TNF, TNFSF10, TNFSF11, TNFSF13B, TNIP2, TNNT2, TOP1MT, TP53, TRAF3, TSG101, UMOD, UNC5C, UPF1, UROS, VEGFA, VGF, VPS35, WEE1, WRN, WWC1, ZC3H14, ZDHHC17, ZHX2

Gene set: rescue
